# maintenance of protein location in mitochondrion (GO:0072656)

Organism: Homo sapiens
Source: miEAA, GO Annotations indirect mature

microRNAs (85):
hsa-let-7b-5p, hsa-miR-100-5p, hsa-miR-105-5p, hsa-miR-10a-5p, hsa-miR-10b-5p, hsa-miR-125a-5p, hsa-miR-125b-5p, hsa-miR-126-3p, hsa-miR-1296-5p, hsa-miR-133b, hsa-miR-138-5p, hsa-miR-143-3p, hsa-miR-149-3p, hsa-miR-155-5p, hsa-miR-181b-5p, hsa-miR-184, hsa-miR-185-3p, hsa-miR-185-5p, hsa-miR-188-5p, hsa-miR-192-3p, hsa-miR-192-5p, hsa-miR-193b-3p, hsa-miR-196b-5p, hsa-miR-199a-3p, hsa-miR-199a-5p,
hsa-miR-19a-3p, hsa-miR-206, hsa-miR-22-3p, hsa-miR-23b-3p, hsa-miR-26b-5p, hsa-miR-27a-3p, hsa-miR-27a-5p, hsa-miR-27b-3p, hsa-miR-302a-3p, hsa-miR-302b-3p, hsa-miR-302c-3p, hsa-miR-302d-3p, hsa-miR-30a-5p, hsa-miR-3191-5p, hsa-miR-326, hsa-miR-330-5p, hsa-miR-340-5p, hsa-miR-34a-5p, hsa-miR-365a-3p, hsa-miR-365b-3p, hsa-miR-374b-5p, hsa-miR-375-3p, hsa-miR-378a-3p, hsa-miR-378b, hsa-miR-378c,
hsa-miR-378d, hsa-miR-378e, hsa-miR-378f, hsa-miR-378h, hsa-miR-378i, hsa-miR-382-3p, hsa-miR-409-3p, hsa-miR-422a, hsa-miR-451a, hsa-miR-4638-3p, hsa-miR-4689, hsa-miR-4742-3p, hsa-miR-4757-3p, hsa-miR-484, hsa-miR-494-3p, hsa-miR-495-3p, hsa-miR-496, hsa-miR-518c-5p, hsa-miR-542-3p, hsa-miR-615-3p, hsa-miR-625-3p, hsa-miR-637, hsa-miR-6503-3p, hsa-miR-654-3p, hsa-miR-6764-3p,
hsa-miR-6817-3p, hsa-miR-6824-3p, hsa-miR-6866-3p, hsa-miR-6873-3p, hsa-miR-708-5p, hsa-miR-7110-3p, hsa-miR-93-5p, hsa-miR-98-5p, hsa-miR-99a-5p, hsa-miR-99b-5p
